Organism: Homo sapiens
Source: Enrichr library Rummagene transcription factors
Set type: gene sets mined from supplementary tables of open-access papers
Resource: https://rummagene.com/

Genes (61):
- DUOXA1 (dual oxidase maturation factor 1)
- LRRC43 (leucine rich repeat containing 43)
- TTN (titin)
- SETD4 (SET domain containing 4)
- CENPN (centromere protein N)
- CACNA2D2 (calcium voltage-gated channel auxiliary subunit alpha2delta 2)
- OR5H1 (olfactory receptor family 5 subfamily H member 1)
- YME1L1 (YME1 like 1 ATPase)
- ASPA (aspartoacylase)
- IRF2BP1 (interferon regulatory factor 2 binding protein 1)
- SLC2A3 (solute carrier family 2 member 3)
- SPTBN5 (spectrin beta, non-erythrocytic 5)
- MAP3K11 (mitogen-activated protein kinase kinase kinase 11)
- PCDHB5 (protocadherin beta 5)
- PHKB (phosphorylase kinase regulatory subunit beta)
- RBIS (ribosomal biogenesis factor)
- APLP1 (amyloid beta precursor like protein 1)
- OR5H15 (olfactory receptor family 5 subfamily H member 15)
- MNDA (myeloid cell nuclear differentiation antigen)
- RYR3 (ryanodine receptor 3)
- MED8 (mediator complex subunit 8)
- CLRN1 (clarin 1)
- NUP210L (nucleoporin 210 like)
- PYGL (glycogen phosphorylase L)
- CLCA1 (chloride channel accessory 1)
- RGMB (repulsive guidance molecule BMP co-receptor b)
- TRAPPC8 (trafficking protein particle complex subunit 8)
- ZDHHC15 (zDHHC palmitoyltransferase 15)
- RASGRF1 (Ras protein specific guanine nucleotide releasing factor 1)
- SKOR2 (SKI family transcriptional corepressor 2)
- EPN1 (epsin 1)
- PYHIN1 (pyrin and HIN domain family member 1)
- ACAD10 (acyl-CoA dehydrogenase family member 10)
- AP1M2 (adaptor related protein complex 1 subunit mu 2)
- ZSCAN22 (zinc finger and SCAN domain containing 22)
- SLC2A14 (solute carrier family 2 member 14)
- PIK3R4 (phosphoinositide-3-kinase regulatory subunit 4)
- ANGPTL7 (angiopoietin like 7)
- CSNK1A1 (casein kinase 1 alpha 1)
- DHX8 (DEAH-box helicase 8)
- COL7A1 (collagen type VII alpha 1 chain)
- IL1RAP (interleukin 1 receptor accessory protein)
- CDC23 (cell division cycle 23)
- CTNNB1 (catenin beta 1)
- SRPK3 (SRSF protein kinase 3)
- MUC3A (mucin 3A, cell surface associated)
- OR4A15 (olfactory receptor family 4 subfamily A member 15)
- KCTD5 (potassium channel tetramerization domain containing 5)
- ARHGEF2 (Rho/Rac guanine nucleotide exchange factor 2)
- MUC3B (mucin 3B, cell surface associated)
- ASAP2 (ArfGAP with SH3 domain, ankyrin repeat and PH domain 2)
- ASH1L (ASH1 like histone lysine methyltransferase)
- ZNF512 (zinc finger protein 512)
- WHRN (whirlin)
- MMP9 (matrix metallopeptidase 9)
- FRY (FRY microtubule binding protein)
- OR5H2 (olfactory receptor family 5 subfamily H member 2)
- CEP57L1 (centrosomal protein 57 like 1)
- PDIA6 (protein disulfide isomerase family A member 6)
- OR5H8 (olfactory receptor family 5 subfamily H member 8 (gene/pseudogene))
- HFM1 (helicase for meiosis 1)

Gene set: PMC9666480-Table 5.xlsx-P73 Class II-Unnamed 1 TP73
Study: PMC9666480
